Organism: Homo sapiens
Source: GeneSigDB
Tissue: Liver
Study organism: Human
Platform: Agilent_HumanGenome
Source paper: PMID 20380719, TableS51

Genes (76):
ABHD13, AC010627.1, AC093734.13, ACTR10, ARFGAP1, ASF1A, ATAD3B, ATG10, ATP1A1-AS1, ATP6V1B2, CCAR2, CCDC126, CHMP5, CNOT12, COX11, CPED1, CRBN, CSNK1G2, DNAJC25-GNG10, FAM193A, GATA4, GET1, GIN1, GON7, GPN3,
GRAMD4, GS1-24F4.1, GUSB, H2AC6, HPCAL1, IER3IP1, IER5L, KDM3A, KIFC3, LYSET, MED9, MORF4L1, MRTFA, NTPCR, NUDCD2, OTUD5, PDS5A, PHOSPHO2, PIGH, PIM3, PMM2, PPM1A, PPP2R3C, PPP2R5C, PSPN,
RAP1A, RASD1, RBBP6, RP11-1114A5.5, RP11-368J21.2, RP11-397P13.6, RP11-629B11.4, RP11-89A12.1, SACK1H, SAFB, SAFB2, SCOC, SEC22A, SKP1, SNX18, SRP9, TBL1XR1, TM9SF2, TMEM38B, TMEM50B, TRIO, UGGT2, VAMP4, ZBTB8OSP1, ZNF273,
ZSCAN31

Signature: Liver_Tsuchiya10_91genes
Table S5. Ninety one top-ranked genes used for recurrence prediction analysis in nontumoral samples from late (>1 year) recurrence subjects
